# organism subdivision

Organism: Danio rerio
Source: FishEnrichr library Anatomy GeneRIF Predicted zscore
Set type: genes predicted for the term from their co-expression with genes already linked to it

Genes (45):
- boc (BOC cell adhesion associated, oncogene regulated)
- col4a6 (collagen, type IV, alpha 6)
- notch3 (notch receptor 3)
- tfap2a (transcription factor AP-2 alpha)
- ptch2 (patched 2)
- fgfr2 (fibroblast growth factor receptor 2)
- dlx3b (distal-less homeobox 3b)
- itga8 (integrin subunit alpha 8)
- wnt5b (wingless-type MMTV integration site family, member 5b)
- gli1 (GLI family zinc finger 1)
- gpc4 (glypican 4)
- plxnb2a.1 (plexin b2a, tandem duplicate 1)
- dld (deltaD)
- epha4a (eph receptor A4a)
- prdm5 (PR domain containing 5)
- col4a5 (collagen type IV alpha 5 chain)
- gli2b (GLI family zinc finger 2b)
- smo (smoothened, frizzled class receptor)
- meis1b (Meis homeobox 1 b)
- hmcn2 (hemicentin 2)
- frem3 (Fras1 related extracellular matrix 3)
- frem1b (Fras1 related extracellular matrix 1b)
- myh10 (myosin, heavy chain 10, non-muscle)
- yap1 (Yes1 associated transcriptional regulator)
- col12a1a (collagen, type XII, alpha 1a)
- angptl2b (angiopoietin like 2b)
- amotl2a (angiomotin like 2a)
- fras1 (Fraser extracellular matrix complex subunit 1)
- pdgfra (platelet-derived growth factor receptor, alpha polypeptide)
- sox9a (SRY-box transcription factor 9a)
- cdon (cell adhesion associated, oncogene regulated)
- cemip2 (cell migration inducing hyaluronidase 2)
- fzd2 (frizzled class receptor 2)
- mdka (midkine a)
- lamb1a (laminin subunit beta 1a)
- cdh2 (cadherin 2, type 1, N-cadherin (neuronal))
- sulf1 (sulfatase 1)
- lama5 (laminin subunit alpha 5)
- znf503 (zinc finger protein 503)
- crabp2a (cellular retinoic acid binding protein 2, a)
- fbn3 (fibrillin 3)
- fgfr1a (fibroblast growth factor receptor 1a)
- net1 (neuroepithelial cell transforming 1)
- gli2a (GLI family zinc finger 2a)
- wls (Wnt ligand secretion mediator)
